Gene list: PSMC5
Species: Homo sapiens
Database: Enrichr library huMAP
Set type: proteins that physically interact with the named protein or belong to its complex
Resource: http://proteincomplexes.org/

Genes (16):
- PAAF1 (proteasomal ATPase associated factor 1)
- PSMC1 (proteasome 26S subunit, ATPase 1)
- PSMC2 (proteasome 26S subunit, ATPase 2)
- PSMC3 (proteasome 26S subunit, ATPase 3)
- PSMC6 (proteasome 26S subunit, ATPase 6)
- PSMD1 (proteasome 26S subunit, non-ATPase 1)
- PSMD10 (proteasome 26S subunit, non-ATPase 10)
- PSMD12 (proteasome 26S subunit, non-ATPase 12)
- PSMD13 (proteasome 26S subunit, non-ATPase 13)
- PSMD14 (proteasome 26S subunit, non-ATPase 14)
- PSMD2 (proteasome 26S subunit ubiquitin receptor, non-ATPase 2)
- PSMD3 (proteasome 26S subunit, non-ATPase 3)
- PSMD4 (proteasome 26S subunit ubiquitin receptor, non-ATPase 4)
- PSMD5 (proteasome 26S subunit, non-ATPase 5)
- PSMD7 (proteasome 26S subunit, non-ATPase 7)
- PSMD9 (proteasome 26S subunit, non-ATPase 9)
